GO0051347 positive regulation of transferase activity
Mus musculus, miEAA, miRWalk GO mature

microRNAs (4):
mmu-miR-17-5p, mmu-miR-190a-5p, mmu-miR-26a-5p, mmu-miR-15a-5p
